abducens nerve formation
Macaca mulatta, Gene Ontology annotations

The process that gives rise to the abducens nerve. This process pertains to the initial formation of a structure from unspecified parts. The motor function of the abducens nerve is to contract the lateral rectus which results in abduction of the eye.

Identifier: GO:0021599
Parent terms: is a cranial nerve formation; part of abducens nerve morphogenesis
Aspect: biological process
Evidence codes: IEA electronic annotation

Genes annotated directly (2):
- HOXA1 (homeobox A1): involved in, IEA
- MAFB (MAF bZIP transcription factor B): involved in, IEA
